Organism: Danio rerio
Source: FishEnrichr library GO Biological Process GeneRIF Predicted zscore
Set type: genes predicted for the term from their co-expression with genes already linked to it

Genes (26):
- cldnk (claudin k)
- fabp7a (fatty acid binding protein 7, brain, a)
- vim (vimentin)
- dmxl2 (Dmx like 2)
- ebf3a (EBF transcription factor 3a)
- appa (amyloid beta precursor protein a)
- ptmaa (prothymosin alpha a)
- maptb (microtubule-associated protein tau b)
- fus (FUS DNA/RNA binding protein)
- slc6a5 (solute carrier family 6 member 5)
- nr2f2 (nuclear receptor subfamily 2, group F, member 2)
- cnbpb (CCHC-type zinc finger, nucleic acid binding protein b)
- ndrg4 (NDRG family member 4)
- ldb2a (LIM domain binding 2a)
- nr2f1a (nuclear receptor subfamily 2, group F, member 1a)
- elavl4 (ELAV like RNA binding protein 4)
- cplx2a (complexin 2a)
- shox (shox homeobox)
- fez1 (fasciculation and elongation protein zeta 1 (zygin I))
- snap25a (synaptosome associated protein 25a)
- clstn1 (calsyntenin 1)
- qki2 (QKI, KH domain containing, RNA binding 2)
- atp6v0cb (ATPase H+ transporting V0 subunit cb)
- atp6v1b2b (ATPase H+ transporting V1 subunit B2b)
- cntn1b (contactin 1b)
- appb (amyloid beta precursor protein b)

Set: negative regulation of protein kinase B signaling (GO:0051898)
